Organism: Homo sapiens
Source: Enrichr library DisGeNET
Set type: genes associated with a disease
Resource: https://www.disgenet.org

Genes (15):
MATN1, GNE, ATP7A, SLC17A5, LSAMP, EPO, NCAM1, DLL3, RENBP, NPY, LAMP3, SGCB, PLF, CHL1, SGCG

Set: Sialic Acid Storage Disease, Finnish Type (disorder)
